embryonic/larval midgut (part 1 of 6)
Drosophila melanogaster, Alliance of Genome Resources curated wild-type expression

Middle part of the embryonic/larval alimentary canal. The midgut runs from the proventriculus to its posterior end, where it meets the hindgut, immediately anterior to the insertion of the Malpighian tubules. In the larva, there are the 4 gastric caeca at the anterior end.

Identifier: FBbt:00001882
Synonyms: larval midgut; midintestine
Parent terms: is a midgut; part of embryonic/larval gut
Child terms with annotated genes: midgut imaginal island (12); embryonic/larval anterior midgut (104); embryonic/larval middle midgut (81); embryonic/larval posterior midgut (91); embryonic/larval midgut cell (161); gastric caecum (214); larval midgut epithelium (128); larval anterior-middle midgut junction (1)

Genes expressed here (1791):
- CG8468: (embryonic stage 15, RNA in situ); (embryonic stage 13, RNA in situ); 2 more
- Glg1: (embryonic stage 15, RNA in situ); (embryonic stage 14, RNA in situ); 2 more
- mEFTu2: (embryonic stage 13, RNA in situ); (embryonic stage 14, RNA in situ); 2 more
- Hibch: (embryonic stage 15, RNA in situ); (embryonic stage 14, RNA in situ); 2 more
- sle: (embryonic stage 14, RNA in situ); (embryonic stage 13, RNA in situ); 2 more
- esg: (embryonic stage, in situ reporter) PMID:28305845; (wandering third instar larval stage, in situ reporter); 1 more
- Mccc2: (embryonic stage 15, RNA in situ); (embryonic stage 13, RNA in situ); 2 more
- CG43051: (embryonic stage 14, RNA in situ); (embryonic stage 15, RNA in situ); 2 more
- blp (black pearl): (embryonic stage 16, RNA in situ); (embryonic stage 14, RNA in situ); 2 more
- CG9451: (embryonic stage 13, RNA in situ); (embryonic stage 14, RNA in situ); 2 more
- vnc: (embryonic stage 16, RNA in situ); (embryonic stage 13, RNA in situ); 2 more
- MED6: (embryonic stage 13, RNA in situ); (embryonic stage 14, RNA in situ); 2 more
- Pdcd4: (embryonic stage 13, RNA in situ); (embryonic stage 16, RNA in situ); 2 more
- Cndp2: (embryonic stage 14, RNA in situ); (embryonic stage 15, RNA in situ); 2 more
- CG5828: (embryonic stage 14, RNA in situ); (embryonic stage 16, RNA in situ); 2 more
- gcl: (embryonic stage 13, RNA in situ); (embryonic stage 16, RNA in situ); 2 more
- Klc: (embryonic stage 13, RNA in situ); (embryonic stage 15, RNA in situ); 2 more
- CG15814: (embryonic stage 15, RNA in situ); (embryonic stage 14, RNA in situ); 2 more
- BtbVII: (embryonic stage 13, RNA in situ); (embryonic stage 16, RNA in situ); 2 more
- Act42A: (embryonic stage, transcript expression) PMID:1694472
- alpha-Est1: (embryonic stage 15, RNA in situ); (embryonic stage 13, RNA in situ); 2 more
- Ance (Angiotensin converting enzyme): (embryonic stage 14, RNA in situ); (embryonic stage 13, RNA in situ); 2 more
- eco: (embryonic stage 13, RNA in situ); (embryonic stage 14, RNA in situ); 2 more
- Girdin (girdin): (embryonic stage, immunohistochemistry) PMID:25968313
- car: (embryonic stage 15, RNA in situ); (embryonic stage 14, RNA in situ); 2 more
- CG11076: (embryonic stage 14, RNA in situ); (embryonic stage 15, RNA in situ); 2 more
- Dph2: (embryonic stage 15, RNA in situ); (embryonic stage 16, RNA in situ); 2 more
- mRpL16: (embryonic stage 15, RNA in situ); (embryonic stage 14, RNA in situ); 2 more
- CG5849: (embryonic stage 13, RNA in situ); (embryonic stage 14, RNA in situ); 2 more
- Muc68Ca: (third instar larval stage, RT-PCR) PMID:18725942
- Rsf1: (embryonic stage 15, RNA in situ); (embryonic stage 16, RNA in situ); 2 more
- CG32278: (embryonic stage 15, RNA in situ); (embryonic stage 14, RNA in situ); 2 more
- lab: (embryonic stage 15, RNA in situ); (embryonic stage 12, immunohistochemistry) PMID:2566560; 8 more
- CG4338: (embryonic stage 15, RNA in situ); (embryonic stage 16, RNA in situ); 2 more
- CG10660: (embryonic stage 16, RNA in situ); (embryonic stage 15, RNA in situ); 2 more
- Srg2: (embryonic stage 15, RNA in situ); (embryonic stage 16, RNA in situ); 2 more
- Pdp1: (embryonic stage 14, RNA in situ); (embryonic stage 15, RNA in situ); 2 more
- TTLL5: (embryonic stage 15, RNA in situ); (embryonic stage 14, RNA in situ); 2 more
- Cyp6a17: (embryonic stage 16, RNA in situ) PMID:19289821; (embryonic stage 15, RNA in situ) PMID:19289821; 2 more
- Ttc19: (embryonic stage 15, RNA in situ); (embryonic stage 14, RNA in situ); 2 more
- RpL13A: (embryonic stage 13, RNA in situ); (embryonic stage 15, RNA in situ); 2 more
- sov: (embryonic stage 16, RNA in situ); (embryonic stage 13, RNA in situ); 2 more
- NaPi-T: (embryonic stage 16, RNA in situ); (embryonic stage 15, RNA in situ); 2 more
- Akt: (embryonic stage 13, RNA in situ); (embryonic stage 15, RNA in situ); 2 more
- Hmgcr: (embryonic stage, RNA in situ) PMID:9853754
- Coprox: (embryonic stage 16, RNA in situ); (embryonic stage 14, RNA in situ); 2 more
- l(1)G0196: (embryonic stage 16, RNA in situ); (embryonic stage 15, RNA in situ); 2 more
- CG6126: (embryonic stage 16, RNA in situ); (embryonic stage 15, RNA in situ); 2 more
- Nhe2: (embryonic stage 14, RNA in situ); (larval stage, transcript expression) PMID:27250760; 3 more
- ACXD: (embryonic stage 14, RNA in situ); (embryonic stage 15, RNA in situ); 2 more
- Itgbn: (embryonic stage 14, RNA in situ); (embryonic stage 15, RNA in situ); 2 more
- Acat2: (embryonic stage 15, RNA in situ); (embryonic stage 16, RNA in situ); 2 more
- Nup154: (dorsal closure stage, northern) PMID:10511559; (embryonic stage 17, northern) PMID:10511559; 6 more
- CG33099: (embryonic stage 14, RNA in situ); (embryonic stage 15, RNA in situ); 2 more
- Pef: (embryonic stage 16, RNA in situ); (embryonic stage 14, RNA in situ); 2 more
- Sam-S: (embryonic stage 14, RNA in situ); (embryonic stage 13, RNA in situ); 2 more
- atos: (embryonic stage 13, RNA in situ); (embryonic stage 16, RNA in situ); 2 more
- CCHa2 (CCHamide-2): (third instar larval stage, mass spec) PMID:21214272
- CG44774: (embryonic stage 13, RNA in situ); (embryonic stage 14, RNA in situ); 2 more
- MED17: (embryonic stage 13, RNA in situ); (embryonic stage 16, RNA in situ); 2 more
- PGRP-LE: (embryonic stage 15, RNA in situ); (embryonic stage 14, RNA in situ); 2 more
- l(2)s4199: (wandering third instar larval stage, in situ reporter)
- CG1371: (embryonic stage 16, RNA in situ); (embryonic stage 13, RNA in situ); 2 more
- GstE7: (embryonic stage 14, RNA in situ); (embryonic stage 13, RNA in situ); 2 more
- CG4036: (embryonic stage 14, RNA in situ); (embryonic stage 15, RNA in situ); 2 more
- dpa: (embryonic stage 16, RNA in situ); (embryonic stage 15, RNA in situ); 2 more
- Gcn5: (embryonic stage 15, RNA in situ); (embryonic stage 16, RNA in situ); 2 more
- Ts: (embryonic stage 13, RNA in situ); (embryonic stage 14, RNA in situ); 2 more
- Atg3: (embryonic stage 15, RNA in situ); (embryonic stage 16, RNA in situ); 2 more
- ChAT (Choline acetyltransferase): (third instar larval stage, immunohistochemistry) PMID:20698983
- Gr28a: (third instar larval stage, in situ reporter) PMID:30086130
- mRpL23: (embryonic stage 14, RNA in situ); (embryonic stage 16, RNA in situ); 2 more
- CG13321: (embryonic stage 15, RNA in situ); (embryonic stage 13, RNA in situ); 2 more
- CG9705: (embryonic stage 14, RNA in situ); (embryonic stage 16, RNA in situ); 2 more
- p38a: (embryonic stage 14, RNA in situ); (embryonic stage 13, RNA in situ); 2 more
- Fmo-1: (embryonic stage 16, RNA in situ); (embryonic stage 14, RNA in situ); 2 more
- SNF4Agamma: (embryonic stage 14, RNA in situ); (embryonic stage 16, RNA in situ); 2 more
- Polr3I: (embryonic stage 14, RNA in situ); (embryonic stage 15, RNA in situ); 2 more
- tkv: (embryonic stage 12, RNA in situ) PMID:7958946; (embryonic stage 13, RNA in situ) PMID:7958946; 9 more
- CG42673: (embryonic stage 15, RNA in situ); (embryonic stage 14, RNA in situ); 2 more
- Alp6: (embryonic stage 13, RNA in situ); (embryonic stage 16, RNA in situ); 2 more
- Agpat3 (1-Acylglycerol-3-phosphate O-acyltransferase 3): (embryonic stage 14, RNA in situ); (embryonic stage 15, RNA in situ); 2 more
- CG1344: (embryonic stage 13, RNA in situ); (embryonic stage 15, RNA in situ); 2 more
- Chd64 (Chd64): (embryonic stage 14, RNA in situ); (embryonic stage 15, RNA in situ); 2 more
- tgy (twiggy): (embryonic stage 16, RNA in situ); (embryonic stage 14, RNA in situ); 3 more
- lok: (embryonic stage 15, RNA in situ); (embryonic stage 16, RNA in situ); 2 more
- Herp: (embryonic stage 14, RNA in situ); (embryonic stage 13, RNA in situ); 2 more
- tst: (embryonic stage 13, RNA in situ); (embryonic stage 14, RNA in situ); 2 more
- Egfrap: (embryonic stage 16, RNA in situ); (embryonic stage 13, RNA in situ); 2 more
- eIF3m: (embryonic stage 14, RNA in situ); (embryonic stage 13, RNA in situ); 2 more
- CG1677: (embryonic stage 13, RNA in situ); (embryonic stage 16, RNA in situ); 2 more
- E(spl)m3-HLH (Enhancer of split m3, helix-loop-helix): (embryonic stage 14, RNA in situ); (embryonic stage 16, RNA in situ); 3 more
- bowl: (embryonic stage 16, RNA in situ); (embryonic stage 14, RNA in situ); 2 more
- ND-39: (embryonic stage 15, RNA in situ); (embryonic stage 13, RNA in situ); 2 more
- CG13295: (embryonic stage 14, RNA in situ); (embryonic stage 15, RNA in situ); 2 more
- aus: (embryonic stage 15, RNA in situ); (embryonic stage 13, RNA in situ); 2 more
- DCTN2-p50: (embryonic stage 14, RNA in situ); (embryonic stage 13, RNA in situ); 2 more
- CG1806: (embryonic stage 14, RNA in situ); (embryonic stage 16, RNA in situ); 2 more
- CG11378: (embryonic stage 13, RNA in situ); (embryonic stage 14, RNA in situ); 2 more
- AMPdeam: (embryonic stage 13, RNA in situ); (embryonic stage 16, RNA in situ); 2 more
- eIF3e (eukaryotic translation initiation factor 3 subunit e): (embryonic stage 15, RNA in situ); (embryonic stage 14, RNA in situ); 2 more
- Skp2: (embryonic stage 15, RNA in situ); (embryonic stage 14, RNA in situ); 2 more
- Chchd3: (embryonic stage 14, RNA in situ); (embryonic stage 13, RNA in situ); 2 more
- wol: (embryonic stage 15, RNA in situ); (embryonic stage 13, RNA in situ); 2 more
- Pcl: (embryonic stage 14, RNA in situ); (embryonic stage 15, RNA in situ); 2 more
- pHCl-2: (larval stage, transcript expression) PMID:27250760
- CG10565: (embryonic stage 14, RNA in situ); (embryonic stage 15, RNA in situ); 2 more
- miple2: (embryonic stage 13, RNA in situ); (embryonic stage 16, RNA in situ); 2 more
- brk: (embryonic stage 14, RNA in situ); (embryonic stage 16, RNA in situ); 3 more
- Flo1: (embryonic stage 13, RNA in situ); (embryonic stage 16, RNA in situ); 2 more
- Gabat: (embryonic stage 16, RNA in situ); (embryonic stage 15, RNA in situ); 2 more
- sens-2: (embryonic stage 15, RNA in situ); (embryonic stage 14, RNA in situ); 2 more
- SLIRP1: (embryonic stage 16, RNA in situ); (embryonic stage 15, RNA in situ); 2 more
- CG7841: (embryonic stage 15, RNA in situ); (embryonic stage 16, RNA in situ); 2 more
- Dg: (embryonic stage, RNA in situ) PMID:15161095; (embryonic stage, RNA in situ) PMID:18820475
- mRpL51: (embryonic stage 13, RNA in situ); (embryonic stage 15, RNA in situ); 2 more
- kdn: (embryonic stage 13, RNA in situ); (embryonic stage 15, RNA in situ); 2 more
- homer: (embryonic stage 14, RNA in situ); (embryonic stage 16, RNA in situ); 2 more
- CG5021: (embryonic stage 15, RNA in situ); (embryonic stage 13, RNA in situ); 2 more
- crp: (larval stage, immunohistochemistry) PMID:25888431; (third instar larval stage, RNA in situ) PMID:25888431
- NPF: (larval stage, immunohistochemistry) PMID:24850274
- ND-20: (embryonic stage 13, RNA in situ); (embryonic stage 14, RNA in situ); 2 more
- bw: (embryonic stage 14, RNA in situ); (embryonic stage 15, RNA in situ); 2 more
- Sk1: (embryonic stage 13, RNA in situ); (embryonic stage 16, RNA in situ); 2 more
- 14-3-3zeta: (wandering third instar larval stage, in situ reporter); (embryonic stage, in situ reporter)
- CG4972: (embryonic stage 15, RNA in situ); (embryonic stage 14, RNA in situ); 2 more
- Cyp18a1: (embryonic stage 13, RNA in situ); (embryonic stage 14, RNA in situ); 3 more
- RhoGEF3 (Rho guanine nucleotide exchange factor 3): (embryonic stage 15, RNA in situ); (embryonic stage 16, RNA in situ); 2 more
- kermit: (embryonic stage 14, RNA in situ); (embryonic stage 13, RNA in situ); 2 more
- polybromo: (embryonic stage 15, RNA in situ); (embryonic stage 14, RNA in situ); 2 more
- Cyp4ad1: (embryonic stage 15, RNA in situ) PMID:19289821; (third instar larval stage, RNA in situ) PMID:19289821; 7 more
- Ciao1: (embryonic stage 14, RNA in situ); (embryonic stage 13, RNA in situ); 2 more
- rl: (embryonic stage 14, RNA in situ); (embryonic stage 16, RNA in situ); 2 more
- CG18549: (embryonic stage 16, RNA in situ); (embryonic stage 14, RNA in situ); 2 more
- EndoG: (embryonic stage 15, RNA in situ); (embryonic stage 14, RNA in situ); 2 more
- CG8907 (uncharacterized protein): (embryonic stage 13, RNA in situ); (embryonic stage 15, RNA in situ); 2 more
- Lis-1: (embryonic stage 14, RNA in situ); (embryonic stage 15, RNA in situ); 2 more
- CG9330: (embryonic stage 14, RNA in situ); (embryonic stage 15, RNA in situ); 2 more
- msk: (embryonic stage 13, RNA in situ); (embryonic stage 14, RNA in situ); 2 more
- CG11686: (embryonic stage 16, RNA in situ); (embryonic stage 14, RNA in situ); 2 more
- gem: (embryonic stage 16, RNA in situ); (embryonic stage 13, RNA in situ); 2 more
- Sf3b6: (embryonic stage 14, RNA in situ); (embryonic stage 15, RNA in situ); 2 more
- Npc2e: (embryonic stage 13, RNA in situ); (embryonic stage 15, RNA in situ); 2 more
- Cdc42: (embryonic stage 16, RNA in situ); (embryonic stage 15, RNA in situ); 2 more
- TBC1d7: (embryonic stage 15, RNA in situ); (embryonic stage 16, RNA in situ); 2 more
- smid: (embryonic stage 16, RNA in situ); (embryonic stage 13, RNA in situ); 2 more
- nop5: (embryonic stage 16, RNA in situ); (embryonic stage 15, RNA in situ); 2 more
- Rbf (Retinoblastoma-family protein): (embryonic stage 14, RNA in situ); (embryonic stage 15, RNA in situ); 2 more
- mRpL9: (embryonic stage 13, RNA in situ); (embryonic stage 14, RNA in situ); 2 more
- Orp8: (embryonic stage 14, RNA in situ); (embryonic stage, RNA in situ) PMID:29518114; 3 more
- fra: (embryonic stage 17, immunohistochemistry) PMID:8861904; (embryonic stage 13, RNA in situ); 9 more
- dmrt11E: (embryonic stage 16, RNA in situ); (embryonic stage 15, RNA in situ); 2 more
- hrg: (embryonic stage 15, RNA in situ); (embryonic stage 16, RNA in situ); 2 more
- CG12814: (wandering third instar larval stage, in situ reporter)
- Rtel1: (embryonic stage 15, RNA in situ); (embryonic stage 13, RNA in situ); 2 more
- CG7519: (embryonic stage 13, RNA in situ); (embryonic stage 15, RNA in situ); 2 more
- shn: (wandering third instar larval stage, in situ reporter); (embryonic stage 13, RNA in situ); 6 more
- CR43276: (wandering third instar larval stage, in situ reporter)
- CG5913: (embryonic stage 14, RNA in situ); (embryonic stage 16, RNA in situ); 2 more
- Gdh: (embryonic stage 16, RNA in situ); (embryonic stage 13, RNA in situ); 2 more
- CG13850: (embryonic stage 16, RNA in situ); (embryonic stage 14, RNA in situ); 2 more
- CG32344: (embryonic stage 13, RNA in situ); (embryonic stage 14, RNA in situ); 2 more
- Mo25 (Mo25): (embryonic stage 14, RNA in situ); (embryonic stage 13, RNA in situ); 2 more
- Cyt-c1: (embryonic stage 14, RNA in situ); (embryonic stage 15, RNA in situ); 2 more
- Fer2LCH: (embryonic stage 17, RNA in situ) PMID:17603097; (embryonic stage 16, RNA in situ) PMID:17603097; 1 more
- side-VII: (embryonic stage 16, RNA in situ); (embryonic stage 15, RNA in situ); 2 more
- Vav: (embryonic stage 14, RNA in situ); (embryonic stage 13, RNA in situ) PMID:20147552; 4 more
- bmm (brummer): (third instar larval stage, RNA in situ) PMID:16054079
- CG31810: (embryonic stage 14, RNA in situ); (embryonic stage 15, RNA in situ); 2 more
- GstE6: (embryonic stage 14, RNA in situ); (embryonic stage 16, RNA in situ); 2 more
- CG8818: (embryonic stage 15, RNA in situ); (embryonic stage 16, RNA in situ); 2 more
- spoon (spoonbill): (embryonic stage 13, RNA in situ); (embryonic stage 16, RNA in situ); 2 more
- CG6937: (embryonic stage 16, RNA in situ); (embryonic stage 13, RNA in situ); 2 more
- Vha55: (embryonic stage 14, RNA in situ); (larval stage, transcript expression) PMID:27250760; 4 more
- TfIIFalpha: (embryonic stage 14, RNA in situ); (embryonic stage 13, RNA in situ); 2 more
- Nadk2: (embryonic stage 14, RNA in situ); (embryonic stage 15, RNA in situ); 2 more
- Cyp4d2 (Cytochrome P450 4d2): (third instar larval stage, RNA in situ) PMID:19289821
- Sptz: (embryonic stage 13, RNA in situ); (embryonic stage 15, RNA in situ); 2 more
- CG1463: (embryonic stage 16, RNA in situ); (embryonic stage 14, RNA in situ); 2 more
- Nup62: (embryonic stage 13, RNA in situ); (embryonic stage 14, RNA in situ); 2 more
- Rpt6: (embryonic stage 16, RNA in situ); (embryonic stage 15, RNA in situ); 2 more
- nemy: (embryonic stage 14, RNA in situ); (embryonic stage 15, RNA in situ); 2 more
- mRpS18A: (embryonic stage 13, RNA in situ); (embryonic stage 15, RNA in situ); 2 more
- shd: (third instar larval stage, RNA in situ) PMID:19289821
- mRpL37: (embryonic stage 13, RNA in situ); (embryonic stage 15, RNA in situ); 2 more
- Cyp4e3: (third instar larval stage, RNA in situ) PMID:19289821
- CG32500: (embryonic stage 15, RNA in situ); (embryonic stage 13, RNA in situ); 2 more
- Socs44A: (embryonic stage 13, RNA in situ); (embryonic stage 14, RNA in situ); 2 more
- Cul1: (embryonic stage 16, RNA in situ); (embryonic stage 14, RNA in situ); 2 more
- Catsup (Catecholamines up): (embryonic stage 16, RNA in situ); (embryonic stage 13, RNA in situ); 2 more
- Rab8: (embryonic stage 16, RNA in situ); (embryonic stage 15, RNA in situ); 2 more
- Sirt2: (embryonic stage 13, RNA in situ); (embryonic stage 14, RNA in situ); 2 more
- br: (embryonic stage 13, RNA in situ); (embryonic stage 16, RNA in situ); 2 more
- Ubqn: (embryonic stage 13, RNA in situ); (embryonic stage 16, RNA in situ); 2 more
- CG31431: (embryonic stage 15, RNA in situ); (embryonic stage 16, RNA in situ); 2 more
- Sulf1: (embryonic stage 14, RNA in situ); (embryonic stage 13, RNA in situ); 2 more
- SppL: (embryonic stage 13, RNA in situ); (embryonic stage 14, RNA in situ); 2 more
- U3-55K: (embryonic stage 13, RNA in situ); (embryonic stage 16, RNA in situ); 2 more
- CG7044: (embryonic stage 14, RNA in situ); (embryonic stage 13, RNA in situ); 2 more
- mam: (embryonic stage 15, immunohistochemistry) PMID:8725234; (embryonic stage 14, immunohistochemistry) PMID:8725234; 1 more
- CHES-1-like: (embryonic stage 14, RNA in situ); (embryonic stage 16, RNA in situ); 2 more
- CG8635: (embryonic stage 14, RNA in situ); (embryonic stage 13, RNA in situ); 2 more
- sug: (embryonic stage 15, RNA in situ); (embryonic stage 16, RNA in situ); 2 more
- RnrS: (embryonic stage 16, RNA in situ); (embryonic stage 13, RNA in situ); 2 more
- Bap60: (embryonic stage 16, RNA in situ); (embryonic stage 13, RNA in situ); 2 more
- Mcm7: (embryonic stage 13, RNA in situ); (embryonic stage 14, RNA in situ); 2 more
- Moca-cyp: (embryonic stage 13, RNA in situ); (embryonic stage 16, RNA in situ); 2 more
- mRpL27: (embryonic stage 15, RNA in situ); (embryonic stage 14, RNA in situ); 2 more
- LManII: (embryonic stage 13, RNA in situ); (embryonic stage 15, RNA in situ); 2 more
- CG32669: (embryonic stage 16, RNA in situ); (embryonic stage 15, RNA in situ); 2 more
- Ugt35A1 (UDP-glycosyltransferase family 35 member A1): (embryonic stage 14, RNA in situ); (embryonic stage 13, RNA in situ); 2 more
- Mgstl: (embryonic stage 16, RNA in situ); (embryonic stage 15, RNA in situ); 2 more
- Acbp2: (embryonic stage 13, RNA in situ); (embryonic stage 16, RNA in situ); 2 more
- Cyp6g1: (third instar larval stage, in situ reporter) PMID:16120680; (third instar larval stage, in situ reporter) PMID:17179088; 3 more
- CG8036: (embryonic stage 14, RNA in situ); (embryonic stage 16, RNA in situ); 2 more
- CG11555: (embryonic stage 14, RNA in situ); (embryonic stage 15, RNA in situ); 2 more
- LysP: (embryonic stage 16, RNA in situ); (embryonic stage 14, RNA in situ); 2 more
- Ns2: (embryonic stage 15, RNA in situ); (embryonic stage 14, RNA in situ); 2 more
- bai: (embryonic stage 13, RNA in situ); (embryonic stage 14, RNA in situ); 2 more
- CG4553: (embryonic stage 16, RNA in situ); (embryonic stage 14, RNA in situ); 2 more
- CNT2: (embryonic stage 14, RNA in situ); (embryonic stage 15, RNA in situ); 2 more
- RPA1: (embryonic stage 14, RNA in situ); (embryonic stage 13, RNA in situ); 2 more
- TM9SF2: (embryonic stage 15, RNA in situ); (embryonic stage 16, RNA in situ); 2 more
- Lpt: (embryonic stage 15, RNA in situ); (embryonic stage 14, RNA in situ); 2 more
- nub: (embryonic stage 16, RNA in situ); (embryonic stage 15, RNA in situ); 2 more
- ush: (embryonic stage 13, RNA in situ); (embryonic stage 15, RNA in situ); 2 more
- Sec5: (embryonic stage 14, RNA in situ); (embryonic stage 13, RNA in situ); 2 more
- Aldh-III: (embryonic stage 14, RNA in situ); (embryonic stage 13, RNA in situ); 2 more
- Sfmbt: (embryonic stage 15, RNA in situ); (embryonic stage 13, RNA in situ); 2 more
- mRpL12: (embryonic stage 16, RNA in situ); (embryonic stage 15, RNA in situ); 2 more
- srl: (embryonic stage 13, RNA in situ); (embryonic stage 16, RNA in situ); 2 more
- woc: (third instar larval stage, RNA in situ) PMID:10993670
- Tk: (third instar larval stage, mass spec) PMID:21214272; (third instar larval stage, immunohistochemistry) PMID:10801863; 2 more
- Sce: (embryonic stage 13, RNA in situ); (embryonic stage 16, RNA in situ); 2 more
- p47: (embryonic stage 15, RNA in situ); (embryonic stage 14, RNA in situ); 2 more
- CG3847: (embryonic stage 15, RNA in situ); (embryonic stage 16, RNA in situ); 2 more
- CG7920: (embryonic stage 15, RNA in situ); (embryonic stage 14, RNA in situ); 2 more
- mRpL48 (mitochondrial ribosomal protein L48): (embryonic stage 13, RNA in situ); (embryonic stage 15, RNA in situ); 2 more
- grn: (embryonic stage 16, RNA in situ); (embryonic stage 14, immunohistochemistry) PMID:16540509; 10 more
- hfp: (embryonic stage 15, RNA in situ); (embryonic stage 13, RNA in situ); 2 more
- Pi3K21B: (embryonic stage 16, northern) PMID:9370280
- M6: (embryonic stage 14, RNA in situ); (embryonic stage 16, RNA in situ); 2 more
- wds: (embryonic stage 14, RNA in situ); (embryonic stage 13, RNA in situ); 2 more
- E2f1: (embryonic stage 14, RNA in situ); (embryonic stage 16, RNA in situ) PMID:8674433; 3 more
- Ptip: (wandering third instar larval stage, in situ reporter)
- CG13398: (embryonic stage 14, RNA in situ); (embryonic stage 15, RNA in situ); 2 more
- l(1)G0289 (lethal (1) G0289): (embryonic stage 14, RNA in situ); (embryonic stage 13, RNA in situ); 2 more
- Traf-like: (embryonic stage 13, RNA in situ); (embryonic stage 16, RNA in situ); 2 more
- CG11444: (embryonic stage 13, RNA in situ); (embryonic stage 14, RNA in situ); 2 more
- Lsd-2: (late embryonic stage, RNA in situ) PMID:12676093
- CG5504: (embryonic stage 13, RNA in situ); (embryonic stage 15, RNA in situ); 2 more
- AP-1sigma: (embryonic stage 14, RNA in situ); (embryonic stage 16, RNA in situ); 2 more
- lncRNA:Hsromega: (third instar larval stage, RNA in situ) PMID:8641048
- CG9360: (embryonic stage 13, RNA in situ); (embryonic stage 14, RNA in situ); 2 more
- CG9577: (embryonic stage 13, RNA in situ); (embryonic stage 14, RNA in situ); 2 more
- CG9581: (embryonic stage 13, RNA in situ); (embryonic stage 15, RNA in situ); 2 more
- faf: (embryonic stage 14, RNA in situ); (embryonic stage 16, RNA in situ); 2 more
- ms(3)98B: (embryonic stage, in situ reporter)
- Letm1 (Leucine zipper and EF-hand containing transmembrane protein 1): (embryonic stage 14, RNA in situ); (embryonic stage 13, RNA in situ); 2 more
- Men-b (Malic enzyme b): (wandering third instar larval stage, in situ reporter)
- Ahcy: (embryonic stage 13, RNA in situ); (embryonic stage 16, RNA in situ); 2 more
- ND-75 (NADH dehydrogenase (ubiquinone) 75 kDa subunit): (embryonic stage 14, RNA in situ); (embryonic stage 15, RNA in situ); 2 more
- Pde8: (embryonic stage 14, RNA in situ); (embryonic stage 15, RNA in situ); 2 more
- CG31088: (embryonic stage 14, RNA in situ); (embryonic stage 13, RNA in situ); 2 more
- CG15347: (embryonic stage 13, RNA in situ); (embryonic stage 15, RNA in situ); 2 more
- sina: (third instar larval stage, immunohistochemistry) PMID:2146028
- CG13049: (embryonic stage 14, RNA in situ); (embryonic stage 13, RNA in situ); 2 more
- CCT5: (embryonic stage 16, RNA in situ); (embryonic stage 15, RNA in situ); 2 more
- ATPsyngamma: (embryonic stage 13, RNA in situ); (embryonic stage 14, RNA in situ); 2 more
- rept: (embryonic stage 15, RNA in situ); (embryonic stage 13, RNA in situ); 2 more
- alpha-Cat: (embryonic stage 16, immunohistochemistry) PMID:8501118
- cpo: (embryonic stage 16, in situ reporter) PMID:1427076; (embryonic stage, immunohistochemistry) PMID:1427076; 1 more
- LSm7 (Like Sm 7): (embryonic stage 13, RNA in situ); (embryonic stage 16, RNA in situ); 2 more
- Cyp6a23: (embryonic stage 13, RNA in situ) PMID:19289821; (embryonic stage 15, RNA in situ) PMID:19289821; 3 more
- CG5819: (embryonic stage 13, RNA in situ); (embryonic stage 15, RNA in situ); 2 more
- abd-A: (embryonic stage 14, immunohistochemistry) PMID:2573526; (embryonic stage 13, immunohistochemistry) PMID:2573526
- AhcyL1: (embryonic stage 14, RNA in situ); (embryonic stage 16, RNA in situ); 2 more
- Jon65Aiii: (embryonic stage 16, RNA in situ); (embryonic stage 15, RNA in situ); 2 more
- Dyb: (embryonic stage, RNA in situ) PMID:15161095
- chn: (wandering third instar larval stage, in situ reporter)
- CG10650: (embryonic stage 14, RNA in situ); (embryonic stage 16, RNA in situ); 2 more
- CG3902 (uncharacterized protein): (embryonic stage 13, RNA in situ); (embryonic stage 16, RNA in situ); 2 more
- CG5290: (embryonic stage 13, RNA in situ); (embryonic stage 14, RNA in situ); 2 more
- AlaRS-m: (embryonic stage 15, RNA in situ); (embryonic stage 14, RNA in situ); 2 more
- ATPsyndelta: (embryonic stage 15, RNA in situ); (embryonic stage 13, RNA in situ); 2 more
- CG1529: (embryonic stage 16, RNA in situ); (embryonic stage 13, RNA in situ); 2 more
- CG15258: (embryonic stage 15, RNA in situ); (embryonic stage 16, RNA in situ); 2 more
- l(3)j11B2: (wandering third instar larval stage, in situ reporter)
- CG6028: (embryonic stage 14, RNA in situ); (embryonic stage 13, RNA in situ); 2 more
- ms(3)73D: (wandering third instar larval stage, in situ reporter)
- Rpt2: (embryonic stage 14, immunohistochemistry) PMID:16410550
- c12.1: (embryonic stage 16, RNA in situ); (embryonic stage 14, RNA in situ); 2 more
- MTPAP: (embryonic stage 14, RNA in situ); (embryonic stage 13, RNA in situ); 2 more
- Kaz1-ORFB: (embryonic stage 13, RNA in situ); (embryonic stage 17, RNA in situ) PMID:10542076; 6 more
- anox: (embryonic stage 14, RNA in situ); (embryonic stage 15, RNA in situ); 2 more
- fs(1)h: (embryonic stage 15, RNA in situ); (embryonic stage 13, RNA in situ); 2 more
- CG10669: (embryonic stage 16, RNA in situ); (embryonic stage 15, RNA in situ); 2 more
- CG3734: (embryonic stage 14, RNA in situ); (embryonic stage 13, RNA in situ); 2 more
- CG13160: (embryonic stage 15, RNA in situ); (embryonic stage 16, RNA in situ); 2 more
- CG1233 (uncharacterized protein): (embryonic stage 14, RNA in situ); (embryonic stage 15, RNA in situ); 2 more
- ATbp ((A+T)-stretch binding protein): (embryonic stage 13, RNA in situ); (embryonic stage 16, RNA in situ); 2 more
- CG7889: (embryonic stage 14, RNA in situ); (embryonic stage 16, RNA in situ); 2 more
- Rnp4F: (embryonic stage 14, RNA in situ); (embryonic stage 16, RNA in situ); 2 more
- Cip4: (embryonic stage 14, RNA in situ); (embryonic stage 13, RNA in situ); 2 more
- lin-28: (embryonic stage 14, RNA in situ); (embryonic stage 13, RNA in situ); 2 more
- Ip259: (embryonic stage 15, RNA in situ); (embryonic stage 13, RNA in situ); 2 more
- puml: (embryonic stage 13, RNA in situ); (embryonic stage 16, RNA in situ); 2 more
